SLCO2B1
Homo sapiens, miEAA, miRTarBase mature

microRNAs (3):
- hsa-miR-4645-5p
- hsa-miR-4673
- hsa-miR-640
